Organism: Mus musculus
Source: miEAA, GO Annotations indirect mature

microRNAs (12):
mmu-miR-125b-5p, mmu-miR-324-5p, mmu-miR-326-3p, mmu-miR-466d-5p, mmu-miR-466h-5p, mmu-miR-466i-5p, mmu-miR-466j, mmu-miR-466k, mmu-miR-466l-5p, mmu-miR-466m-5p, mmu-miR-466n-5p, mmu-miR-669m-5p

microRNA set: smoothened signaling pathway involved in ventral spinal cord patterning (GO:0021910)
